# Metabolism of amine-derived hormones

Organism: Rattus norvegicus
Source: Reactome, Enrichment Map gene sets
Note: members projected from human orthologs

Genes (18):
Tph1 Dio1 Tpo Duox1 Cga Th Pnmt Aanat Iyd Dbh Tph2 Slc5a5 Asmt Dio3 Tshb Dio2 Ddc Duox2

Identifier: 10185151
